GO term: interleukin-6 receptor binding
Species: Mus musculus
Database: Gene Ontology annotations
Description: Binding to an interleukin-6 receptor.
Identifier: GO:0005138
Parent terms: is a cytokine receptor binding; is a growth factor receptor binding
Aspect: molecular function
Evidence codes: IDA direct assay; IEA electronic annotation; ISO sequence orthology; ISS sequence or structural similarity

Genes annotated directly (7):
- Pycard (PYD and CARD domain containing): enables, IEA; ISO
- Il6 (interleukin 6): contributes to, ISO | enables, IDA PMID:1312474; IEA; ISO
- Il6st (interleukin 6 signal transducer): contributes to, IEA; ISO
- Il6ra (interleukin 6 receptor, alpha): contributes to, ISO
- Erap1 (endoplasmic reticulum aminopeptidase 1): enables, ISS; IEA; ISO
- Adam17 (a disintegrin and metallopeptidase domain 17): enables, IEA; ISO
- Cntf (ciliary neurotrophic factor): enables, IEA; ISO
